microRNA set: GO0071481 cellular response to x ray
Species: Mus musculus
Database: miEAA, miRWalk GO mature

microRNAs (5):
mmu-miR-124-3p, mmu-miR-136-5p, mmu-miR-181a-5p, mmu-miR-7b-5p, mmu-miR-9-5p
